carbohydrate derivative biosynthetic process
Mus musculus, miEAA, miRPathDB GO Biological process mature

microRNAs (3):
- mmu-miR-151-5p
- mmu-miR-1936
- mmu-miR-697
